GO term: isocitrate dehydrogenase (NADP+) activity
Species: Xenopus tropicalis
Database: Gene Ontology annotations
Description: Catalysis of the reaction: isocitrate + NADP+ = 2-oxoglutarate + CO2 + NADPH.
Identifier: GO:0004450
Synonyms: isocitrate (NADP) dehydrogenase activity; isocitrate (nicotinamide adenine dinucleotide phosphate) dehydrogenase activity; isocitrate dehydrogenase (NADP) activity; isocitrate dehydrogenase (NADP-dependent) activity; isocitrate:NADP+ oxidoreductase (decarboxylating); NADP isocitric dehydrogenase activity
Parent terms: is a isocitrate dehydrogenase [NAD(P)+] activity
Aspect: molecular function
Evidence codes: IBA biological aspect of ancestor; IEA electronic annotation

Genes annotated directly (2):
- idh2 (isocitrate dehydrogenase 2 (NADP+), mitochondrial): enables, IEA; IBA
- idh1 (isocitrate dehydrogenase 1 (NADP+)): enables, IEA; IBA
